Phenotype: cell number increased
Species: Caenorhabditis elegans
Database: WormBase phenotype annotations
Description: The number of cells in the organism is increased compared to control animals.
Identifier: WBPhenotype:0002175
Parent terms: is a cell number variant
Child terms with annotated genes: anterior pharynx extra cells (6); muscle excess (12); tumorous germline (89); excess pronucleus early emb (47); extra and ectopic cell (9); multiple anchor cells (22); excess pharyngeal cells (18); excess intestinal cells (106); excess hypodermal cells (11); excess seam cells (22); excess coelomocytes (5); extra distal tip cells (9); extra gonadal sheath cells (1); extra excretory cells (9); extra linker cells (6); extra sex myoblasts (5); extra neuron (3)

Genes whose perturbation gives this phenotype (3):
- ced-4 (Cell death protein 4): (allele) WBPaper00067402
- ced-9 (Apoptosis regulator ced-9): (allele) WBPaper00067402
- tcl-2 (T-cell defective protein 2): (allele) WBPaper00005832

Further genes annotated to more specific terms (295):
sel-8, knl-3, lsm-7, mys-2, prp-4, mex-3, rsr-2, C07H6.10, 21ur-14058, arf-5, T23G11.10, dsh-2, snr-5, gld-3, cye-1, klp-15, K06A5.2, teg-4, prp-31, mog-7, cnt-2, air-2, vbh-1, mdt-29, rbm-22,
ima-2, mom-2, rnp-5, ceh-20, gpch-1, zyg-11, cyb-1, npr-20, spn-4, dsl-7, hrpc-1, syf-2, grp-1, snu-13, sftb-1, mog-4, snr-7, cdc-25.1, dsl-4, dxbp-1, cdk-2, R10E11.13, dsl-6, crn-1, eftu-2,
rack-1, oma-1, T01B7.13, snr-6, rnp-4, snr-1, snrp-3, lsm-5, ehn-2, glp-1, usp-39, 21ur-14074, rsp-6, mbk-2, bud-31, dsl-2, fog-3, mop-25.1, lag-2, dhc-1, repo-1, fars-1, smr-1, rpa-1, nhr-25,
rsp-4, sel-7, hlh-2, rbm-39, aph-1, prp-9, frk-1, mdf-1, ant-1.1, mei-1, mop-25.3, hlh-12, lin-62, cfim-2, csg-6, cacn-1, snr-3, lin-5, tcer-1, rnf-113, lin-46, par-4, rnp-2, sfa-1, bet-1,
cul-2, cdc-5L, rnr-1, uaf-2, cpsf-4, sart-3, xpo-1, R06B9.7, cyn-15, W10C8.17, gon-15, clec-178, let-7, fog-1, Y73B3A.20, sea-2, pro-1, top-2, dpl-1, prp-6, hda-1, rsr-1, nssp-65, cin-4, gen-1,
rnp-6, tbx-35, gut-2, skr-9, C16C10.4, K01G5.10, kin-19, mes-1, adm-4, mex-1, csg-2, hbl-1, Y116A8C.50, skn-1, snr-4, ify-1, snu-66, mex-5, pos-1, skp-1, hlh-1, lis-1, puf-8, syf-1, rbm-34,
prp-21, ndc-80, puf-3, lsm-6, cyb-2.1, prp-40, lin-12, usp-48, 21ur-13119, ddx-15, lin-17, T10B5.3, mei-2, cdk-1, sys-1, elt-1, smg-1, tir-1, mesp-1, anr-45, lit-1, gsk-3, mog-5, gld-2, mig-5,
dsl-1, hrpa-1, mom-1, sluh-7, F33D11.10, yju-2, egl-43, hmg-4, dnj-22, rsp-3, mfap-1, ZK688.9, isy-1, mig-14, neg-1, fipp-1, K09E4.1, nud-1, wrm-1, dsl-5, prp-19, rnp-3, mog-3, cki-1, csg-1,
arg-1, cki-2, Y46G5A.t1, bcas-2, D1046.6, gon-16, pal-1, aspm-1, csg-8, sap-49, alg-1, prp-38, stip-1, hrpu-1, unc-3, let-858, plrg-1, klp-16, ruvb-1, mtr-4, mom-5, mog-1, bub-1, emb-4, exc-7,
ubl-5, spp-10, eif-4A3, pie-1, dsl-3, ddx-23, ref-2, prp-8, apr-1, cyn-11, mpst-7, arf-1, Y65B4A.8, mag-1, mog-2, dmo-6, F37C12.14, mex-6, mys-1, ref-1, dlc-1, mop-25.2, mab-5, rsp-2, mdf-2,
pab-1, gld-1, nxt-1, snu-23, prp-3, snr-2, snrp-40.1, rbmx-2, ceh-22, snrp-40.2, eif-3.K, ostd-1, lin-41, pig-1, dcr-1, pabp-2, prp-18, prp-17, rab-18, csg-7, cgh-1, cyb-2.2, C37A2.t1, cus-2, gon-14,
cbp-1, ser-3, mett-10, par-1, snrp-200, csg-4, aph-2, sds-22, syf-3, apx-1, cyn-4, dad-1, uaf-1, cnk-1, efl-3, mom-4, dyrb-1, ncbp-2, strd-1, pop-1
